Organism: Homo sapiens
Source: Enrichr library PhenGenI Association 2021
Set type: genes mapped to variants associated with a trait
Resource: https://www.ncbi.nlm.nih.gov/gap/phegeni

Genes (18):
BMP2, CASC20, CDRT15, CFAP20DC-AS1, COX10, EIF3LP1, FHIT, GLRX3, KCNJ4, LOC401040, MIR2467, MIR378C, MIR4431, PAPPA, RPL9P6, SLC22A24, SMCHD1, ZNF863P

Gene list: Conotruncal Cardiac Defects
